Organism: Mus musculus
Source: Gene Ontology annotations
Aspect: biological process
Evidence codes: IBA biological aspect of ancestor; IC inferred by curator; IDA direct assay; IEA electronic annotation; IEP expression pattern; IGI genetic interaction; IMP mutant phenotype; ISO sequence orthology; ISS sequence or structural similarity; NAS non-traceable author statement; TAS traceable author statement

Genes annotated directly (191):
- Adam3: involved in, IMP PMID:19339711
- Adcy3: involved in, IMP PMID:15705663
- Akap3: involved in, IMP PMID:31969357
- Akap4 (A kinase anchor protein 4): involved in, IMP PMID:12167408; IMP PMID:31255637; IMP PMID:38050179; IMP PMID:9852104; 2 more
- Apob: acts upstream of or within, IMP PMID:8855280
- Armc12: involved in, IMP PMID:33536340
- Armc2 (armadillo repeat containing 2): acts upstream of or within, IMP PMID:35451961
- Armc3: involved in, IMP PMID:34428398
- Ash1l: acts upstream of or within, IMP PMID:26333994
- Atp1a4: acts upstream of or within, IMP PMID:21187400 | involved in, ISS; ISO; IEA
- Atp2b4: involved in, IMP PMID:15078889
- AU040320: acts upstream of or within, IMP PMID:29991750
- Bbof1: acts upstream of or within, IMP PMID:37494937 | involved in, IMP PMID:37198331
- Cabs1: involved in, IMP PMID:33440775; IBA
- Cacna1e: acts upstream of or within, IMP PMID:11959138
- Capstert: involved in, IMP PMID:34998468
- Catsper1: acts upstream of or within, IMP PMID:11595941; IMP (occurs in sperm) PMID:14657352; IMP PMID:17174296; IMP PMID:17227845 | involved in, NAS PMID:34225353; IEA; IBA
- Catsper2: acts upstream of or within, IMP PMID:14657366; IMP PMID:17174296; IMP PMID:17227845 | involved in, NAS PMID:34225353; IEA; IBA
- Catsper3: acts upstream of or within, IMP PMID:17227845 | involved in, NAS PMID:34225353; IBA
- Catsper4: acts upstream of or within, IMP PMID:17227845 | involved in, NAS PMID:34225353; IEA; IBA
- Catsperb: involved in, NAS PMID:34225353
- Catsperd: involved in, IMP PMID:21224844; NAS PMID:34225353; IBA
- Catspere1: involved in, NAS PMID:34225353; IBA
- Catspere2 (cation channel sperm associated auxiliary subunit epsilon 2): involved in, IBA
- Catsperg2 (cation channel sperm associated auxiliary subunit gamma 2): involved in, NAS PMID:34225353
- Catsperh: involved in, NAS PMID:34225353
- Catsperq: involved in, NAS PMID:34225353
- Catsperz (cation channel sperm associated auxiliary subunit zeta): involved in, IMP PMID:28226241; NAS PMID:34225353; IEA; IBA
- Ccdc146: acts upstream of or within, IMP PMID:35451961
- Ccnyl1: acts upstream of or within, IMP PMID:26305884
- Celf3: acts upstream of or within, IMP (occurs in testis) PMID:17393433
- Cep78: involved in, IMP PMID:36206347; IMP PMID:36756949; IEA; ISO
- Cfap107: involved in, IDA PMID:37295417; IDA PMID:37865089; IDA PMID:37989994; IEA
- Cfap126: involved in, IDA PMID:37295417; IDA PMID:37865089; IDA PMID:37989994
- Cfap141: involved in, IDA PMID:37295417; IDA PMID:37865089; IDA PMID:37989994
- Cfap144: involved in, IDA PMID:37295417
- Cfap161: involved in, IDA PMID:37295417; IDA PMID:37865089; IDA PMID:37989994
- Cfap20: involved in, IDA PMID:37295417; IDA PMID:37865089; IDA PMID:37989994
- Cfap206: involved in, NAS PMID:36417862
- Cfap210: involved in, IDA PMID:37295417; IDA PMID:37865089; IDA PMID:37989994
- Cfap251: involved in, ISS; IEA; ISO
- Cfap276: involved in, IDA PMID:37295417; IDA PMID:37865089; IDA PMID:37989994
- Cfap43: acts upstream of or within, IMP (occurs in flagellated sperm cell) PMID:29449551; IMP (occurs in sperm) PMID:29522859; IMP (results in movement of flagellated sperm cell) PMID:31884020; IMP PMID:35451961 | involved in, IMP PMID:28552195
- Cfap44: acts upstream of or within, IMP (occurs in flagellated sperm cell) PMID:29449551; IMP (occurs in sperm) PMID:29522859; IMP PMID:35451961 | involved in, IMP PMID:28552195
- Cfap45 (cilia and flagella associated protein 45): acts upstream of or within, IMP (occurs in spermatozoon) PMID:33139725 | involved in, IDA PMID:37295417; IDA PMID:37865089; IDA PMID:37989994; IEA
- Cfap52: involved in, IDA PMID:37295417; IDA PMID:37865089; IDA PMID:37989994; IEA
- Cfap53: acts upstream of or within, IMP (occurs in sperm; occurs in sperm flagellum) PMID:33347437 | involved in, IDA PMID:37295417; IDA PMID:37865089; IDA PMID:37989994
- Cfap58: acts upstream of or within, IMP (occurs in sperm) PMID:32791035 | involved in, IEA
- Cfap61: acts upstream of or within, IMP (occurs in flagellated sperm cell) PMID:36659204
- Cfap65: involved in, IMP PMID:31571197; IMP PMID:39853433
- Cfap68: involved in, IDA PMID:37295417; IEA
- Cfap69: acts upstream of or within, IMP PMID:30415212; ISO
- Cfap70: acts upstream of or within, IMP PMID:37352829
- Cfap77: involved in, IDA PMID:37295417; IDA PMID:37989994
- Cfap90 (cilia and flagella associated protein 90): involved in, IDA PMID:37295417
- Cfap95: involved in, IDA PMID:37295417; IDA PMID:37865089; IDA PMID:37989994
- Chrna7: acts upstream of or within, IMP PMID:15944242
- Cimap1a: involved in, IDA PMID:37295417
- Cimip2a (ciliary microtubule inner protein 2A): involved in, IDA PMID:37295417; IDA PMID:37989994
- Cimip2b: involved in, IDA PMID:37865089
- Cimip2c: involved in, IDA PMID:37295417; IDA PMID:37989994
- Cyb5d1: involved in, NAS PMID:36417862
- Dnaaf11: acts upstream of or within, IMP (occurs in sperm) PMID:27353389 | involved in, IEA; ISO
- Dnaaf5: involved in, IBA
- Dnaaf6rt: acts upstream of or within, IMP PMID:24421334 | involved in, ISS; IBA; ISO
- Dnah1: acts upstream of or within, IMP (occurs in sperm) PMID:11371505; ISO | involved in, IBA; IEA; ISO
- Dnah11: acts upstream of or within, IMP (occurs in sperm) PMID:22102620; ISO
- Dnah7a: involved in, IEA
- Dnah7b: involved in, IEA
- Dnah7c: involved in, IEA
- Dnaja1: acts upstream of or within, IMP PMID:15660130
- Dnajb13: involved in, IC PMID:36417862; NAS PMID:36417862
- Dnhd1: involved in, IMP PMID:34932939; ISO
- Dpcd: acts upstream of or within, IMP PMID:20080492
- Drc4 (dynein regulatory complex subunit 4): involved in, IEP PMID:11751847; IBA
- Drc5: involved in, IMP PMID:28630322
- Drc7: involved in, IMP PMID:31961863; IBA
- Dusp21: involved in, IDA PMID:37295417; IDA PMID:37989994
- Dusp3: involved in, IDA PMID:37865089
- Dydc1: involved in, IC PMID:36417862; NAS PMID:36417862
- Dynll2: involved in, NAS PMID:36417862
- Efcab6: involved in, IDA PMID:37295417; IDA PMID:37865089; IDA PMID:37989994
- Efcab9: involved in, IDA PMID:31056283; NAS PMID:34225353; IBA
- Efhb: involved in, IDA PMID:37295417; IDA PMID:37865089; IDA PMID:37989994; IBA
- Efhc1: involved in, IDA PMID:37295417; IDA PMID:37865089; IDA PMID:37989994; IEA
- Efhc2: involved in, IDA PMID:37295417; IDA PMID:37865089; IDA PMID:37989994; IEA
- Enkur: acts upstream of or within, IMP PMID:29733335 | involved in, IDA PMID:37295417; IDA PMID:37865089; IDA PMID:37989994
- Eno4: acts upstream of or within, IMP PMID:23446454
- Fam170a: involved in, IMP PMID:32588889
- Fsip2: acts upstream of or within positive effect, ISO
- Gapdhs: acts upstream of or within, IMP PMID:15546993 | involved in, IDA PMID:15546993
- Garin2: acts upstream of or within, IMP PMID:38935810 | involved in, IDA PMID:29025071
- Garin3: acts upstream of or within, IMP PMID:38935810
- Garin5a: acts upstream of or within, IMP PMID:38935810
- Garin5b: acts upstream of or within, IMP PMID:38935810
- Gk2: involved in, IMP PMID:28852571; IMP PMID:30662012
- H1f6: acts upstream of or within, IGI with Acr PMID:15685642; IGI with Smcp PMID:15685642; IGI with Tnp2 PMID:15685642
- Hoatz: involved in, IMP PMID:32248064
- Ing2: involved in, IMP PMID:21124965
- Inpp5b: acts upstream of or within, IMP PMID:11784089
- Insl6: acts upstream of or within, IMP PMID:19520787
- Ints13: involved in, ISS
- Iqub: involved in, IMP PMID:36355624; IMP PMID:36417862; NAS PMID:36417862; IBA; 2 more
- Ldhc (lactate dehydrogenase C): acts upstream of or within, IMP PMID:18367675
- Lrrc23: involved in, IMP PMID:34585727; IMP PMID:38091523; IBA; IEA; 1 more
- Ly6k: acts upstream of or within, IMP PMID:24501175
- Lztfl1: acts upstream of or within, IMP PMID:34023333 | involved in, IBA
- Mfsd6l: acts upstream of or within, IMP PMID:38909778
- Mns1: involved in, IDA PMID:37295417; IDA PMID:37865089; IDA PMID:37989994
- Mycbpap: involved in, IMP PMID:39092789; IMP PMID:39704931
- Neurl1a: acts upstream of or within, IMP PMID:11585928
- Nme5: involved in, IC PMID:36417862; NAS PMID:36417862
- Nme7: involved in, IDA PMID:37295417; IDA PMID:37865089; IDA PMID:37989994
- Nme8: acts upstream of or within, IGI with Txndc2 (occurs in sperm) PMID:23707457 | involved in, IBA
- Nphp4 (nephronophthisis 4 (juvenile) homolog (human)): acts upstream of or within, IMP (occurs in sperm) PMID:21078623
- Nsun7: acts upstream of or within, IMP PMID:17442852 | involved in, IMP PMID:41381527
- Odad3: acts upstream of or within, IMP PMID:31383820
- Pacrg: involved in, IDA PMID:37295417; IDA PMID:37865089; IDA PMID:37989994
- Pdcl2: acts upstream of or within, IMP (occurs in sperm) PMID:36278277
- Pfn4: involved in, IMP PMID:35950913
- Pgk2: acts upstream of or within, IMP PMID:19759366
- Pierce1: involved in, IDA PMID:37295417; IDA PMID:37865089; IDA PMID:37989994
- Pierce2: involved in, IDA PMID:37295417; IDA PMID:37865089; IDA PMID:37989994
- Pldi: acts upstream of or within, IMP PMID:19733073
- Pltp: acts upstream of or within, IMP PMID:16467369
- Prm3: acts upstream of or within, IMP PMID:18256328 | involved in, IBA
- Prss55: involved in, IDA PMID:30032357
- Qrich2: involved in, IMP PMID:30683861; IBA; ISO
- Rabl2 (RAB, member RAS oncogene family-like 2): acts upstream of or within, IMP PMID:23055941
- Rhox5 (reproductive homeobox 5): acts upstream of or within, IMP PMID:15707895
- Ribc1 (RIB43A domain with coiled-coils 1): involved in, IDA PMID:37295417
- Ribc2: involved in, IDA PMID:37295417; IDA PMID:37865089; IDA PMID:37989994
- Ropn1: acts upstream of or within, IMP PMID:22021175; IMP PMID:23303679 | involved in, IBA; IEA
- Ropn1l: acts upstream of or within, IMP PMID:23303679 | involved in, IC PMID:36417862; NAS PMID:36417862; IBA; IEA
- Rsph1: involved in, IC PMID:36417862; NAS PMID:36417862
- Rsph14: involved in, IC PMID:36417862; NAS PMID:36417862
- Rsph3a: involved in, NAS PMID:36417862
- Rsph3b (radial spoke 3B homolog (Chlamydomonas)): involved in, IC PMID:34871179; NAS PMID:36417862
- Rsph6a: involved in, IC PMID:36417862; NAS PMID:36417862
- Rsph9: involved in, IC PMID:36417862; NAS PMID:36417862
- Saxo4: involved in, IDA PMID:37295417
- Septin12: involved in, IMP PMID:35547809
- Septin4: involved in, IMP PMID:15737930; IMP PMID:15737931
- Slc22a14: acts upstream of or within, IMP (occurs in sperm) PMID:27811987
- Slc9b1 (solute carrier family 9, subfamily B (NHA1, cation proton antiporter 1), member 1): involved in, IMP PMID:20036903; IMP PMID:27010853
- Slc9b2: involved in, IMP PMID:27010853
- Slc9c1: acts upstream of or within, IMP PMID:14634667
- Slco6c1 (solute carrier organic anion transporter family, member 6c1): involved in, NAS PMID:34225353
- Slirp: acts upstream of or within, IMP PMID:23976951
- Smcp (sperm mitochondria-associated cysteine-rich protein): acts upstream of or within, TAS PMID:18689890 | involved in, IDA PMID:11940662
- Sord: involved in, IDA PMID:18799757
- Spaca9: involved in, IDA PMID:37865089; IDA PMID:37989994
- Spag6l: acts upstream of or within, IMP PMID:12167721
- Spag8: involved in, IDA PMID:37295417; IDA PMID:37865089; IDA PMID:37989994; IBA
- Spata33: acts upstream of or within, IMP (part of fertilization; occurs in sperm) PMID:34446558
- Spem1: acts upstream of or within, IMP PMID:17426145 | involved in, IBA
- Spem3: involved in, IBA
- Spmip10: acts upstream of or within, IMP PMID:34446558 | involved in, IDA PMID:37295417; IDA PMID:37989994; IBA
- Spmip11: involved in, IDA PMID:37295417
- Spmip5: involved in, IDA PMID:37295417
- Spmip6: involved in, IDA PMID:37295417
- Spmip8: involved in, IDA PMID:37295417
- Spmip9: involved in, IDA PMID:37295417
- Taf7l: acts upstream of or within, IMP PMID:17242199
- Tbc1d21: involved in, IMP PMID:32976492
- Tekt1: involved in, IDA PMID:37295417; IDA PMID:37865089; IDA PMID:37989994; IEA
- Tekt2: acts upstream of or within, IMP (occurs in sperm) PMID:15340058 | involved in, IDA PMID:37295417; IDA PMID:37865089; IDA PMID:37989994; IEA
- Tekt3: involved in, IMP PMID:18951373; IDA PMID:37295417; IDA PMID:37865089; IDA PMID:37989994; 1 more
- Tekt4: involved in, IDA PMID:37295417; IDA PMID:37865089; IDA PMID:37989994; IEA
- Tekt5: involved in, IDA PMID:37295417; IDA PMID:37865089; IDA PMID:37989994; IEA
- Tektip1: involved in, IDA PMID:37295417; IDA PMID:37865089; IDA PMID:37989994
- Tektl1: involved in, IDA PMID:37295417; IDA PMID:37865089; IDA PMID:37989994; IEA
- Tex101: involved in, IMP PMID:23969891
- Tle6: involved in, IMP PMID:39512902
- Tmem232 (transmembrane protein 232): acts upstream of or within, IMP PMID:37371084 | involved in, IMP PMID:37371084; IBA
- Tmf1: acts upstream of or within, IMP PMID:20691678
- Tnp1: involved in, ISS; ISO
- Tnp2: acts upstream of or within, IGI with Smcp PMID:15051954; IGI with H1f6 PMID:15685642; IGI with Acr PMID:15685642; IGI with Smcp PMID:15685642
- Tssk4: acts upstream of, ISO | involved in, IMP PMID:25361759; IEA
- Tssk6: involved in, IDA PMID:37295417
- Ttc21a: involved in, IMP PMID:30929735; IBA; ISO
- Ttll1: acts upstream of or within, IMP (occurs in sperm) PMID:20442420
- Ttll3: involved in, IMP PMID:33414192; IBA; IEA
- Ttll5: acts upstream of or within, IMP PMID:23558686
- Ttll8: involved in, IMP PMID:33414192; IBA; IEA
- Tuba1a: involved in, IDA PMID:37865089
- Tubb4b: involved in, IDA PMID:37295417; IDA PMID:37865089; IDA PMID:37989994
- Txndc2: acts upstream of or within, IGI with Nme8 (occurs in sperm) PMID:23707457 | involved in, IBA
- Vps13a: acts upstream of or within, IMP PMID:29928881
- Wt1: acts upstream of or within, IMP PMID:16418481
- Zmynd12: involved in, IMP PMID:39066891; IEA; ISO

Genes annotated directly: involved in, ISO (4):
- Ddx4 (DEAD box helicase 4)
- Dnaaf6 (dynein axonemal assembly factor 6)
- Met (met proto-oncogene, receptor tyrosine kinase)
- Slc22a16 (solute carrier family 22 (organic cation transporter), member 16)

Genes annotated directly: acts upstream of or within, ISO (4):
- Ccdc39 (coiled-coil domain containing 39)
- Ccdc40 (coiled-coil domain containing 40)
- Dnah5 (dynein, axonemal, heavy chain 5)
- Dnai1 (dynein axonemal intermediate chain 1)

Complexes and other annotated entities (2):
- CatSpermasome complex, gamma subunit variant 2: involved in, NAS PMID:34225353
- Radial spoke complex, flagellar variant: involved in, NAS PMID:36417862

Further genes annotated to more specific terms (39):
Ift88, Cep70, Yif1b, Cfap97d1, Ccdc38, Misfa, Cep128, Iqcn, Pla2g3, Cfap119, Lrrc46, Drc1, Cep131, Meig1, Ccdc181, Spag16, Ccdc183, Cfap157, Tpgs1, Ube2b, Iqcg, Cfap57, Ccdc188, Klc3, Cfap47,
Spef2, Dnah3, Poc1b, Dnah12, Bbs4, Ift81, Cabcoco1, Ccdc159, Ttc12, Dnali1, Cfap54, Vdac3, Dzip1, Bbs2

GO term: flagellated sperm motility
The directed, self-propelled movement of a cilium (aka flagellum) that contributes to the movement of a flagellated sperm.
Identifier: GO:0030317
Synonyms: flagellated sperm movement; sperm flagellum movement; sperm flagellum movement involved in flagellated sperm motility; sperm flagellum movement involved in flagellated sperm movement
Parent terms: is a cilium-dependent cell motility; is a cilium movement involved in cell motility; is a sperm motility
Child terms with annotated genes: sperm flagellum assembly (74)
